Organism: Homo sapiens
Source: Harmonizome dataset DISEASES Text-mining Gene-Disease Association Evidence Scores
Set type: disease
Association: gene-disease associations from automated text-mining of biomedical literature
Measurement: association by text-mining

Genes (148):
CCK, ALPG, ALPP, ALPL, ELOVL6, CRP, GGT1, TDH, GOT1, GOT2, ALB, TP53, SST, FGD5, F2, S100A9, LYZ, PTGIS, DUSP8, F12, ACAP3, SMUG1, EFS, PER2, GEN1,
HSF4, ITGA2, FHL1, GUSB, NASP, FCGBP, PER1, CD79A, OLFML3, KRT7, FBXO8, HHAT, PTGIR, PLA2G1B, CD93, THAP3, DAPK1, MUC5B, SNN, NDUFS4, MUC6, ZNF135, FBL, MLN, IDH3G,
IDH3A, TECR, INS, ERP29, GAST, PSCA, IDH3B, MSI1, MUC2, STK10, ACP3, KRT20, FBLL1, HP, MPO, HTATIP2, HPR, MMP23B, GGT2P, F3, CAT, RHCE, CD4, MLH1, PDPN,
KNG1, LEP, THRSP, PGF, KRT81, KRAS, ESPN, PDXP, AFP, GCG, CD34, AURKAIP1, LTF, MUC3A, CRAT, OR4F29, IL6, ANXA3, EPHA7, NTS, DYNC1H1, HOXB4, HRAS, SHF, CGA,
CUTA, CDH1, GDF9, RUNX3, LIG3, RHD, MUC1, MSR1, PEG10, CHGA, DLD, SPINK1, CD68, TSG101, TPRG1L, NRAS, PCNT, MLC1, TOB1, S100A8, PIGA, CLDN1, ACTA2, VIP, MAP9,
CLDN7, S100A10, TNFRSF6B, CDC6, ACOT13, SLC25A20, CXCR6, TRIM37, CXCL16, F10, RBMS1, ARHGEF12, TAP1, SLC2A1, NFIC, NFIX, MDK, LY96, LARS1, PPT1, ITGAM, ERAS, TLR4

Gene list: cholecystitis
A cholangitis that is an inflammation of the gallbladder. (Human Disease Ontology, DOID_1949)
